# seryl-tRNA aminoacylation

Organism: Caenorhabditis elegans
Source: Gene Ontology annotations
Aspect: biological process
Evidence codes: IBA biological aspect of ancestor; IEA electronic annotation; ISS sequence or structural similarity

The process of coupling serine to seryl-tRNA, catalyzed by seryl-tRNA synthetase. The seryl-tRNA synthetase is a class-II synthetase. The activated amino acid is transferred to the 3'-OH group of a serine-accetping tRNA.

Genes annotated directly (2):
- sars-2 (serine--tRNA ligase): involved in, IEA
- sars-1 (putative serine--tRNA ligase, cytoplasmic): involved in, IEA; ISS; IBA

Further genes annotated to more specific terms (1):
K03B4.1

Identifier: GO:0006434
Parent terms: is a tRNA aminoacylation for protein translation
Child terms with annotated genes: mitochondrial seryl-tRNA aminoacylation (2)
